Organism: Homo sapiens
Source: Harmonizome dataset HMDB Metabolites of Enzymes
Set type: metabolite
Association: protein-metabolite associations by manual literature curation
Measurement: association by literature curation

Genes (34):
- APOA1 (apolipoprotein A1)
- APOA4 (apolipoprotein A4)
- APOA5 (apolipoprotein A5)
- APOB (apolipoprotein B)
- APOC3 (apolipoprotein C3)
- APOE (apolipoprotein E)
- CD36 (CD36 molecule (CD36 blood group))
- CEL (carboxyl ester lipase)
- CES1 (carboxylesterase 1)
- CETP (cholesteryl ester transfer protein)
- CPT1A (carnitine palmitoyltransferase 1A)
- CPT1B (carnitine palmitoyltransferase 1B)
- CPT2 (carnitine palmitoyltransferase 2)
- DGAT1 (diacylglycerol O-acyltransferase 1)
- DGAT2 (diacylglycerol O-acyltransferase 2)
- LIPA (lipase A, lysosomal acid type)
- LIPC (lipase C, hepatic type)
- LIPE (lipase E, hormone sensitive type)
- LIPF (lipase F, gastric type)
- LIPG (lipase G, endothelial type)
- LPL (lipoprotein lipase)
- MGLL (monoglyceride lipase)
- MOGAT1 (monoacylglycerol O-acyltransferase 1)
- MOGAT2 (monoacylglycerol O-acyltransferase 2)
- MOGAT3 (monoacylglycerol O-acyltransferase 3)
- MTTP (microsomal triglyceride transfer protein)
- P4HB (prolyl 4-hydroxylase subunit beta)
- PLB1 (phospholipase B1)
- PNLIP (pancreatic lipase)
- PNLIPRP1 (pancreatic lipase related protein 1)
- PNLIPRP2 (pancreatic lipase related protein 2 (gene/pseudogene))
- PNPLA3 (patatin like domain 3, 1-acylglycerol-3-phosphate O-acyltransferase)
- PNPLA4 (patatin like domain 4, phospholipase and triacylglycerol lipase)
- SLC27A1 (solute carrier family 27 member 1)

Gene list: TG(22:1(13Z)/20:2n6/22:4(7Z,10Z,13Z,16Z))
Link: http://www.hmdb.ca/metabolites/HMDB51705
